# CCM2

Organism: Homo sapiens
Source: Harmonizome dataset Pathway Commons Protein-Protein Interactions
Set type: interacting protein
Association: protein-protein associations from low-throughput or high-throughput protein-protein interaction data
Measurement: association by data aggregation

cerebral cavernous malformation 2. This gene encodes a scaffold protein that functions in the stress-activated p38 Mitogen-activated protein kinase (MAPK) signaling cascade. The protein interacts with SMAD specific E3 ubiquitin protein ligase 1 (also known as SMURF1) via a phosphotyrosine binding domain to promote RhoA degradation. The protein is required for normal cytoskeletal structure, cell-cell interactions, and lumen formation in endothelial cells. Mutations in this gene result in cerebral cavernous malformations. Multiple transcript variants encoding different isoforms have been found for this gene.[provided by RefSeq, Nov 2009] (NCBI Entrez Gene Database, 83605)

Genes (9):
PDCD10, POT1, MAPK14, MAPK11, SMURF2, SMURF1, KRIT1, SRPK2, STK25

Link: http://www.ncbi.nlm.nih.gov/gene/83605
